GO term: single-stranded telomeric DNA binding
Species: Rattus norvegicus
Database: Gene Ontology annotations
Description: Binding to single-stranded telomere-associated DNA.
Identifier: GO:0043047
Synonyms: telomeric ssDNA binding
Parent terms: is a telomeric repeat DNA binding; is a sequence-specific single stranded DNA binding
Child terms with annotated genes: G-rich strand telomeric DNA binding (10)
Aspect: molecular function
Evidence codes: IBA biological aspect of ancestor; IDA direct assay; IEA electronic annotation; ISO sequence orthology; ISS sequence or structural similarity

Genes annotated directly (6):
- ENSRNOG00000069815: enables, IBA
- Rad50 (RAD50 double strand break repair protein): enables, IBA
- Pot1b (protection of telomeres 1B): enables, IEA
- Pot1 (protection of telomeres 1): enables, IEA; ISO
- Stn1 (STN1 subunit of CST complex): enables, IEA; ISS; ISO
- Hnrnpa2b1 (heterogeneous nuclear ribonucleoprotein A2/B1): enables, IDA PMID:15659580; IBA; ISO

Further genes annotated to more specific terms (7):
Ctc1 Hnrnpa1 Nabp2 Rpa1 Rpa2 Terf1 Terf2
